wooly hair, autosomal recessive 1, with or without hypotrichosis
Homo sapiens, GenCC gene-disease validity submissions

Identifier: MONDO:0800312

Genes (1):
- LPAR6 (lysophosphatidic acid receptor 6): strong (autosomal recessive, PanelApp Australia) PMID:18297070 PMID:18297072
